# HP_AZOTEMIA

Organism: Homo sapiens
Source: MSigDB 2026.2.Hs, Human Phenotype Ontology

Azotemia. An increased concentration of nitrogen compounds in the blood. [HPO_CONTRIBUTOR:gcarletti]

Members (188):
SLC25A15, GATM, PCK1, NDUFA6, HADHA, MMAA, CA5A, HBB, ATPAF2, ATP6V1B1, C3, EHHADH, CFHR1, ACADM, HSD17B10, CFB, MCFD2, CFI, G6PC1, ASS1, SLC4A1, CD46, DNAJB11, CARS2, XDH,
SLC2A2, PKD1, PHKA2, CLDN16, C1GALT1C1, THBD, COQ4, SLC4A2, ELP1, STOX1, HADH, IVD, SH2B1, SERAC1, MTO1, ALMS1, RINT1, OTC, DLD, HNF1B, ATP7B, AASS, MECP2, DNM1L, FBP1,
FAN1, HOXA13, REN, PSKH1, PAX2, MRPS22, HLCS, NBAS, TREX1, SLC25A13, EEFSEC, UQCRH, ACAD9, MT-ATP8, ERCC6, FOCAD, CPS1, MRM2, ADRA2A, PRPS1, SLC37A4, LMAN1, APRT, ATP5F1E, ZPR1,
LRPPRC, MRPS7, EIF2AK3, PKD2, TANGO2, SLC25A42, INVS, ALG5, PPARG, UMOD, PDHB, FBXL4, CORIN, PCCB, ACAT1, MLIP, GLUD1, MOCS1, COX6B1, SLC22A12, LMNA, ATP5MK, ALG9, SLC17A3, CFHR3,
IFT56, ALG11, ERCC4, TNFRSF11A, IFT140, PFKM, ATP5PO, FH, MMACHC, ADAMTS13, TNFRSF11B, ARG1, HPRT1, PCK2, GPHN, ALDOB, SLC22A5, ALG8, GANAB, NAGS, TMEM70, TMEM260, COL4A3, MCCC1, CPT1A,
MOCS2, SLC41A1, SEC61A1, PHKB, ASL, PCCA, MPV17, GOT2, ATP5F1B, SLC2A9, ATP5F1A, MOCS3, SARS2, SLC34A1, MUC1, SLC7A7, GLUL, MOCOS, CAD, MYC, DBH, PYGM, PIGA, MARS1, ACADVL,
PNP, CYC1, ALDH18A1, RRAGC, CPT2, MMADHC, CCND1, CFH, IARS1, MCCC2, TUFM, UQCRC2, HNF4A, CTNS, HMGCL, SLC25A20, CC2D2A, WDR19, FLT1, ATP5F1D, MMAB, MT-ATP6, SLC25A36, NPHP1, BICC1,
MMUT, SC5D, TSFM, NEK8, ERCC8, NDUFAF6, PLD4, NR1H4, COQ7, HSPB8, ABCG2, HADHB, BTD

Exact source: HP:0002157
